embryonal carcinoma
Homo sapiens, Harmonizome dataset DISEASES Text-mining Gene-Disease Association Evidence Scores

An embryonal cancer that is a type of germ cell tumour that is located_in the ovaries or located_in the testes. (Human Disease Ontology, DOID_3308)

Set type: disease
Association: gene-disease associations from automated text-mining of biomedical literature
Measurement: association by text-mining

Genes (556):
AFP, NANOG, FGF4, SOX2, FUT4, POU5F1, HOXD4, NR6A1, ASCL1, RARS1, SOX17, PHC1, NDN, GATA4, HOXB1, RBP2, GDF3, NES, CRABP2, ALPG, CRABP1, ALPP, NFIA, ALPL, NFIB,
POU5F1B, UTF1, ZFP42, FN1, PODXL, DPPA4, FGF1, NID1, RARG, CRIPTO, BMP4, MDK, NFIC, FOS, NFIX, MNX1, APRT, EMB, CLDN6, NBPF12, SP1, RARB, SURF2, NDUFC1, MORN1,
FRAT2, NIFK, HOXA1, PLG, VCL, HOXA5, JUN, DND1, CBX5, POU3F2, NR2F1, BMP2, NEUROD2, ETV4, CCT6A, NRIP1, HOXB2, B4GALT6, ACTL6B, NR5A2, CEND1, TGFB2, H3-7, SURF4, PYROXD1,
RXRA, ZNF503, ACVR2A, GLB1, H3-3B, H3-3A, STK17A, CBX3, CYP26A1, WNT3A, GATA6, TESK1, RBM26, DPPA5, DNMT3B, SCMH1, ZNF699, RABGGTB, TONSL, TAMALIN, NEDD1, PRTG, HOXC5, EPS8L2, RXRB,
MED7, MYOD1, CTNNA2, RBP1, WNT6, CCND2, NEUROD1, STRA6, TCF3, TP53, SOX3, PGK1, DPPA3, LGALS7, TSKS, TAF1A, ELP2, DNMT3L, LCOR, PTPRA, NBPF15, AP2A1, TAF1C, UACA, CD302,
IRF2, FZD6, BDP1, IRF1, MTF2, LGALS4, NBPF9, ZNF195, FOXM1, INHA, LAMA1, YY1, DMRT1, DES, TBP, SALL4, HOXC4, SOX15, CREB1, ACVR1B, WNT2B, FST, HLA-B, ZP3, SALL2,
PHLDA3, TGFB1, CLSTN3, LGALS1, RBPJ, NR5A1, ZHX1, JDP2, RARA, HNF4A, SMARCC1, NODAL, NR2F6, NFYA, GFAP, NEUROG1, MAZ, WNT1, ZSCAN4, FGFR4, HECW1, NR2F2, PINX1, MGAT1, PAGR1,
HOXB3, HSF2, AKTIP, PBX2, SPANXA1, SPANXA2, KRT18, WNT11, PIGH, MEF2C, TFAP2A, CCT8, FOXA1, FGF2, ADAM23, H3-5, SRC, PAX6, PBX3, DSP, DAB2, TSPYL1, CDH1, USP44, CDX1,
LONP1, PAX3, FZD5, REM1, ZFHX4, SSBP3, MYBBP1A, IGF2, GTF3A, ACTB, ST3GAL6, FGF9, EGR1, HOXA4, RAB39B, UQCRB, NR2C1, LALBA, DPPA2, DUSP7, DPYSL4, CLEC10A, SMARCA4, SLC43A1, TNFRSF8,
PCGF1, MGAT5, EPHB1, PAPSS1, ITPKA, FGFR1, CYP26C1, TBX5, TH, ACTG1, P2RX2, RASGEF1A, NSUN5, TF, MAPK4, GJA1, NLRP7, ADAM11, NR1D2, GAGE12G, SOX14, MSX1, NF1, EHD2, JUND,
NGF, HLA-A, LAMP1, TRIM32, POLR3G, RPS13, CSH1, MLLT11, PTN, GPR87, EOMES, OTX2, PIK3IP1, CDKN1B, PDS5B, SNORA29, SESN1, GPI, CSH2, FGF16, KMT5C, DDX17, ACHE, GTF2B, MAP1B,
ADAM28, GPC3, HNRNPU, ID3, ARID3A, GP2, HRAS, CER1, ELF3, THY1, ZNF202, MEOX1, ACTL6A, TLE3, CREG1, PTPN11, CCT3, TEK, PIGC, NFKB2, KLF10, CHAT, GSTA3, SHMT1, PTPN12,
GSTA2, GSTA4, QRSL1, RNASEH2A, APAF1, MYOG, PTPRD, GSTA1, KMT5B, ELAVL2, ISX, CDH2, SRY, HOXB4, CNTF, FZD7, ETS2, DTL, RASIP1, CDK2, PSG9, MECOM, ID1, H2AC20, H2AC19,
H2AC18, HNF1B, ITPKB, JUNB, CAND1, MAP2, CCT5, CDC42, CHKA, GMNN, FGF8, GAGE12F, KDM3A, MYC, MCL1, TJP3, JADE1, NOTCH1, BAG1, TEAD4, FGFR3, SMARCA2, ID2, TEAD1, CASP3,
MT1M, BLCAP, GBX2, HOXD1, UBE2B, H1-10, SOX21, PDLIM4, BMP7, TJP2, PEBP4, WWP2, KRAS, CLEC3A, H1-0, RNF112, PFKP, PAGE5, TAL2, NOP2, SOX1, STK17B, CLEC2B, SYNPO2, GRB7,
YARS2, DDX3Y, BNIP2, MSC, KLF4, TAF8, FGFR2, MARCKSL1, FYN, TTC12, PLAT, B2M, PBX1, CD9, INS, ELP3, IPO7, MT1H, WNT8A, TNFSF8, PPP1R10, NME4, RNF4, ZFP57, DNM3,
EYA2, ST8SIA4, UTY, CDC34, CCND3, SHH, SART3, STRA8, STAT3, TGFBR2, SEBOX, PTPRS, ACVR1, SP3, TSPYL2, CLDN7, CCT4, SOX9, VEZF1, NACC1, LPO, CDK6, UPK3A, EFNB1, RIN1,
CSGALNACT1, BSG, GAS2, ENO2, HPRT1, AZU1, HOXA2, CDKN1A, EPB41L3, CDK4, RPL3, PDGFA, MAP1A, MAGED1, FRAT1, HSP90AA1, HELLS, NKX2-5, CBX7, RPS15, HOXB9, LRP2, ANXA4, CR1, RACGAP1,
HNF1A, SETDB1, MYF5, WAC, LMNA, USF2, ASH2L, ZKSCAN7, LECT2, MEIS2, PRSS50, FZD4, RXRG, SFRP4, GPRC5A, CD164, SFRP1, TTR, PRKACA, TFAP2C, HES3, PA2G4, PXT1, IGF1, NOG,
SLC32A1, TRIM28, FUT1, NDUFA9, THRA, KRT8, FGF17, THBD, FURIN, DRAM1, ALPI, H1-5, DNMT1, DNMT3A, KHSRP, HOXB5, ODC1, NONO, APP, OCLN, ANG, NEFM, MC1R, HMGB3, FZD10,
SNRNP200, PRG1, HES5, CUL4B, KRT7, TGFB3, CYP26B1, CCNB1, CALB2, UBC, FGF7, SFRP2, OPRM1, RNASE1, MAD2L1P1, SYN1, YBX3, H1-1, RPS27A, DAAM1, PLK3, MT1X, IER3, SRPRA, GALP,
BMPR1A, HLA-G, RB1CC1, ZP2, OGN, RBBP9, FGF6, ACVR2B, FDXR, FOXQ1, ETS1, CNMD, LIN9, MEIS1, PALS1, CYFIP1, KRT19, KAT2B, AHRR, UBE2L3, TTK, ESRRG, KRT20, PLAU, SFN,
PIDD1, LCK, HLA-C, FTH1, FTL, MMP9
